Structure: B.alaa
Species: Caenorhabditis elegans
Database: Alliance of Genome Resources curated wild-type expression
Description: post-embryonic cell of pedigree B.alaa
Identifier: WBbt:0007046
Parent terms: is a post-embryonic cell

Genes expressed here (1):
- lin-29 (C2H2-type domain-containing protein;Zinc finger transcription factor lin-29): (Nematoda Life Stage, immunohistochemistry) PMID:9986728
